pheochromocytoma/paraganglioma syndrome 6
Danio rerio, Alliance of Genome Resources disease annotations

A paraganglioma characterized by the development of neuroendocrine neoplasms, known as paragangliomas that has material_basis_in heterozygous mutation in the SLC25A11 gene on chromosome 17p13.

Identifier: DOID:0061221
Synonyms: Paragangliomas 6; PGL6; PPGL6; SLC25A11-RELATED CONDITION
Parent terms: is a Hereditary Paraganglioma-Pheochromocytoma Syndromes
Evidence codes: IEA electronic annotation

Associated genes (1):
- slc25a11 (solute carrier family 25 member 11): implicated via orthology, IEA based on SLC25A11 (Hsa)
